Organism: Canis lupus familiaris
Source: Gene Ontology annotations
Aspect: biological process
Evidence codes: IEA electronic annotation

Genes annotated directly (1):
- DNA2 (DNA replication helicase/nuclease 2): involved in, IEA

Further genes annotated to more specific terms (1):
- LIG1 (DNA ligase 1)

GO term: DNA replication, Okazaki fragment processing
The DNA metabolic process, occurring during lagging strand synthesis, by which RNA primers are removed from Okazaki fragments, the resulting gaps filled by DNA polymerization, and the ends ligated to form a continuous strand.
Identifier: GO:0033567
Parent terms: is a DNA metabolic process; part of lagging strand elongation
Child terms with annotated genes: Okazaki fragment processing involved in mitotic DNA replication (1)
